Transcription factor: NR1I2 (nuclear receptor subfamily 1 group I member 2)
Species: Homo sapiens
Database: ChEA3 tissue library, muscle
Content: genes co-expressed with the factor in samples of this tissue

Co-expressed genes (300):
ZG16, ERN2, POF1B, SLC30A10, TMPRSS4, GCNT3, B3GALT5, LRRC31, HNF4A, HHLA2, CDH17, TRPM6, PLAC8, MS4A1, A1CF, SLC44A4, REG4, MUC5AC, CFTR, AGR3, SLC17A4, FXYD3, MUC17, CLRN3, LGALS4,
ELF3, TRIM40, NXPE1, FAM177B, NHERF4, CR2, CLCA1, QTRT1P1, RP11-460N11.2, ADAMDEC1, ISX, TMPRSS2, GUCA2A, GPR15LG, EPS8L3, ABO, PHGR1, CAPN8, C9orf152, TMIGD1, PRR15L, CA1, TFF3, B3GNT3, ST6GALNAC1,
SLC6A7, FCGBP, AGR2, B3GNT7, CLDN8, TSPAN1, TRIM15, PIGR, HNF4G, MUC13, NXPE4, SLC26A3, EHF, KRT20, FAM3D, CEACAM7, CEACAM1, LRATD1, ELAPOR1, SACK1E, B3GNT6, CLDN3, MUC4, CEACAM5, CEACAM6,
JCHAIN, IGHA2, MISP, OLFM4, MUC5B, MUC2, MUC12, MS4A12, AC069513.1, IGHA1, AC098826.5, IGKV1-9, SPINK4, TFCP2L1, GPR15, IGHJ5, FABP1, RP11-747H7.1, RP11-172C16.4, IGKC, AC000111.4, IGHV1-18, IGLC2, IGHJ4, LA16C-13E4.3,
ADAM28, AC233755.1, CH17-224D4.2, IGHV1-69-2, CDHR1, IGHV3-21, CTD-2007N20.1, LY75, CH17-60O17.5, CAPN13, IGHJ3P, IGHV3-7, IGKV3-20, IGLV2-14, RETNLB, ATP10B, SCNN1B, IGHV4-39, AMN, MUC3A, MYO1A, LRIT2, ATOH1, IGKV3-11, IGKV1-5,
IGKV3-15, IGHV3-15, IGHV1OR15-4, RP11-361C13.1, IGKV1-6, IGHV4-59, IGLV3-1, IGKV1D-39, DQX1, EPHA10, IGLV2-8, IGHV3-72, CRACR2A, INSL5, IGHV3-11, AIFM3, RBM47, IGHV3-23, IGLC3, IGHV3-48, RP11-313J2.1, LEFTY1, CAPN9, GPA33, SLC35A3,
ATP2C2, AOC1, TNFRSF11A, IGKV1-12, IGHV4-61, IGHV1-69, CLCA4, VIL1, IGLV2-11, FUT3, GPX2, EPCAM, IGKV1-17, CBLC, ARHGEF38, BNIP3P4, MYB, PLS1, IGKV4-1, RASSF6, MYO5B, TRIM31, TMEM45B, SLC26A2, IGHV4-34,
RAD17P1, FFAR4, IGKV1-33, TC2N, KLHL6, FRYL, IGHV1-2, IGHG4, NOX1, LCN2, IGLV7-43, ST14, SACK1F, LRRC19, IGHV4-28, MST1R, XKR4, ATP13A4, ANKRD20A11P, IGHJ2, IGLC1, BEST2, DUOX2, IGLV1-40, GLRA2,
IGLV1-47, IGKJ4, AC000111.5, CCR6, IGHV1-46, RP11-203L2.3, RNF43, FCRL3, IGHV5-51, IGKJ5, CYP3A5, TOX3, SIDT1, KSR2, CLDN7, PLA2G2A, IGHV6-1, GUCA2B, CHP2, SLC6A14, CDCA4P2, BCL2L14, CTD-2165H16.3, IGHV4-55, ANKRD36BP2,
IYD, IGHJ3, SLAMF7, INAVA, ENTPD8, PNLIPRP2, LRRK1, FAM135B, BANK1, ATXN3, IGHV3-33, MOGAT2, BCL2L15, VSIG2, PSG9, IHH, ACSM6, IGHM, SULT1B1, B4GALNT2, CCSER1, ACTR3C, RASAL1, TMEM236, POU2AF1,
RGS13, FCRL5, ANO7, CCDC144A, HLA-DQA1, IGHV3-6, KCNH8, ABCC13, IGKV1-27, MACC1, VIP, ZC3H11D, TIGIT, DDHD1, PSD4, SFT2D2, MZB1, APOL4, OR8D4, ELAVL4, PSG11, LAX1, SYTL2, FSIP2, IGKV1-16,
ZNF37BP, FOXA2, REL, SCIN, CPN2, IGKV2D-28, UGT8, ESRP1, MRPS36P2, IGLL5, SCML4, IGKV2-28, CTD-2311M21.2, TMEM225, TJP3, SATB2, ZNF562, GOLGA2P5, EFHC1, IGKV2D-40, CD180, TRABD2A, IGHV3-19, ANO9, CYB5R4
